cartilage development
Danio rerio, ZFIN single-gene phenotypes, by affected structure or process

The process whose specific outcome is the progression of a cartilage element over time, from its formation to the mature structure. Cartilage elements are skeletal elements that consist of connective tissue dominated by extracellular matrix containing collagen type II and large amounts of proteoglycan, particularly chondroitin sulfate.

Identifier: GO:0051216
Synonyms: cartilage biogenesis; cartilage biosynthesis; cartilage element development; cartilage formation; cartilage organ development; chondrogenesis
Parent terms: is a animal organ development; part of skeletal system development; part of connective tissue development
Child terms with annotated genes: cartilage condensation (2); chondrocyte differentiation (16); cartilage development involved in endochondral bone morphogenesis (6); cartilage morphogenesis (18)
Aspect: biological process

Genes whose perturbation gives this phenotype (67):
- acvr2aa (activin A receptor type 2Aa): (disrupted) WT + MO1-acvr2aa ZDB-PUB-050701-3
- apa: (disrupted) apa<m364/m364> (AB) ZDB-PUB-970210-31
- barx1 (BARX homeobox 1): (disrupted) EKW + MO1-barx1 ZDB-PUB-080707-2; (disrupted) EKW + MO1-barx1 + MO2-barx1 ZDB-PUB-080707-2; (delayed) y1Tg + MO1-barx1 ZDB-PUB-080707-2; 1 more
- creb3l2 (cAMP responsive element binding protein 3 like 2): (disrupted) creb3l2<m662/m662> (AB) ZDB-PUB-970210-31
- cyp26b1 (cytochrome P450 family 26 subfamily B member 1): (disrupted) cyp26b1<ti230g/ti230g> ZDB-PUB-970210-30
- dcn (decorin): (disrupted) WT + MO2-dcn ZDB-PUB-090217-33
- eif2ak3 (eukaryotic translation initiation factor 2 alpha kinase 3): (disrupted) pek<td14/td14> ZDB-PUB-970210-30
- enpp2 (ectonucleotide pyrophosphatase/phosphodiesterase 2): (process quality) AB + MO1-enpp2 ZDB-PUB-160324-4; (process quality) AB + MO2-enpp2 ZDB-PUB-160324-4
- erc1b (ELKS/RAB6-interacting/CAST family member 1b): (disrupted) kim<m533/m533> (AB) ZDB-PUB-970210-31
- ext2 (exostosin glycosyltransferase 2): (disrupted) ext2<to273b/to273b> ZDB-PUB-080728-16
- fgf3 (fibroblast growth factor 3): (disrupted) fgf3<unspecified> ZDB-PUB-080707-2
- fgf8a (fibroblast growth factor 8a): (disrupted) fgf8a<ti282a/ti282a> ZDB-PUB-080707-2
- fgfrl1a (fibroblast growth factor receptor like 1a): (disrupted) WT + MO2-fgfrl1a ZDB-PUB-061020-7; (disrupted) WT + MO1-fgfrl1a ZDB-PUB-061020-7
- fgfrl1b (fibroblast growth factor receptor like 1b): (disrupted) WT + MO1-fgfrl1b ZDB-PUB-061020-7; (disrupted) WT + MO2-fgfrl1b ZDB-PUB-061020-7
- gcm2 (GCM transcription factor 2): (disrupted) WT + MO5-gcm2 ZDB-PUB-040826-7
- hen: (disrupted) hen<tq251f/tq251f> ZDB-PUB-970210-30; (disrupted) hen<tu248/tu248> ZDB-PUB-970210-30; (disrupted) hen<tt209b/tt209b> ZDB-PUB-970210-30
- htt (huntingtin): (disrupted) AB + MO1-htt ZDB-PUB-090526-19
- hyd: (disrupted) hyd<m205/m205> (AB) ZDB-PUB-970210-31
- inka1a (inka box actin regulator 1a): (disrupted) ba2Tg + MO1-inka1a ZDB-PUB-070303-29
- ipo8 (importin 8): (decreased process quality) ipo8<idv8/idv8> (TU) ZDB-PUB-210520-9
- kat6a (lysine acetyltransferase 6A): (disrupted) WT + MO3-kat6a ZDB-PUB-060616-39
- lit: (disrupted) lit<m181/m181> (AB) ZDB-PUB-970210-31
- lpar1 (lysophosphatidic acid receptor 1): (process quality) AB + MO1-lpar1 ZDB-PUB-160324-4; (process quality) lpar1<vu374/vu374> ZDB-PUB-160324-4
- matn1 (matrilin 1): (decreased process quality) WT + MO3-matn1 ZDB-PUB-140123-12
- mmp14a (matrix metallopeptidase 14a (membrane-inserted)): (disrupted) WT + MO4-mmp14a ZDB-PUB-080422-11
- mmp14b (matrix metallopeptidase 14b (membrane-inserted)): (disrupted) WT + MO2-mmp14b ZDB-PUB-080422-11
- msx1a (muscle segment homeobox 1a): (disrupted) AB + MO1-msx1a ZDB-PUB-060501-3
- msx1b (muscle segment homeobox 1b): (disrupted) AB + MO4-msx1b ZDB-PUB-060501-3
- msx3 (muscle segment homeobox 3): (disrupted) AB + MO1-msx3 ZDB-PUB-060501-3
- nr5a2 (nuclear receptor subfamily 5, group A, member 2): (disrupted) WT + MO1-nr5a2 + MO2-nr5a2 ZDB-PUB-081029-15
- ocrl (OCRL inositol polyphosphate-5-phosphatase): (disrupted) AB/TL + MO3-ocrl ZDB-PUB-120111-34
- plod3 (procollagen-lysine, 2-oxoglutarate 5-dioxygenase 3): (disrupted) mgt<m350/m350> (AB) ZDB-PUB-970210-31; (disrupted) mgt<m635/m635> (AB) ZDB-PUB-970210-31; (disrupted) mgt<m503/m503> (AB) ZDB-PUB-970210-31
- pnn (pinin, desmosome associated protein): (disrupted) WT + MO2-pnn ZDB-PUB-120727-18; (disrupted) WT + MO1-pnn ZDB-PUB-120727-18
- polr1c (RNA polymerase I and III subunit C): (disrupted) polr1c<hi1124Tg/hi1124Tg> ZDB-PUB-160725-1
- polr1d (RNA polymerase I and III subunit D): (disrupted) polr1d<hi2393Tg/hi2393Tg> ZDB-PUB-160725-1
- pos: (disrupted) pos<m485/m485> (AB) ZDB-PUB-970210-31
- ric1 (RIC1 homolog, RAB6A GEF complex partner 1): (disrupted) ric1<m713/m713> (AB) ZDB-PUB-970210-31; (disrupted) ric1<m641/m641> (AB) ZDB-PUB-970210-31; (disrupted) ric1<m715/m715> (AB) ZDB-PUB-970210-31; 1 more
- rix: (disrupted) rix<m526/m526> (AB) ZDB-PUB-970210-31
- rpz (rapunzel): (disrupted) rpz<c14/c14> ZDB-PUB-090731-4
- scfd1 (sec1 family domain containing 1): (disrupted) scfd1<nju201Gt/nju201Gt> ZDB-PUB-161117-1
- sdc4 (syndecan 4): (disrupted) ba2Tg + MO2-sdc4 ZDB-PUB-080415-10; (disrupted) WT + MO1-sdc4 ZDB-PUB-080415-10
- sec13 (SEC13 homolog, nuclear pore and COPII coat complex component): (disrupted) WT + MO2-sec13 ZDB-PUB-080826-30; (disrupted) WT + MO1-sec13 ZDB-PUB-080826-30
- sec23a (Sec23 homolog A, coat complex II component): (disrupted) sec23a<m299/m299> (AB) ZDB-PUB-970210-31
- sec24d (SEC24 homolog D, COPII coat complex component): (disrupted) sec24d<m137/m137> (AB) ZDB-PUB-970210-31; (disrupted) sec24d<m757/m757> (AB) ZDB-PUB-970210-31; (disrupted) sec24d<m606/m606> (AB) ZDB-PUB-970210-31; 2 more
- selenoh (selenoprotein H): (process quality) selenoh<hi2737Tg/hi2737Tg> ZDB-PUB-160903-3
- slc10a7 (solute carrier family 10 member 7): (disrupted) WT + MO1-slc10a7 ZDB-PUB-180609-12
- slc35b2 (solute carrier family 35 member B2): (disrupted) slc35b2<to14mx/to14mx> ZDB-PUB-080728-16
- sox9a (SRY-box transcription factor 9a): (disrupted) sox9a<tw37/+> + MO2-sox9a + MO3-sox9a ZDB-PUB-021030-1; (disrupted) sox9a<tw37/+>; sox9a<hi1134Tg/+> ZDB-PUB-021030-1; (disrupted) WT + MO2-sox9a + MO3-sox9a ZDB-PUB-021030-1; 5 more
- stn: (disrupted) stn<m617/m617> (AB) ZDB-PUB-970210-31
- stp_m365: (disrupted) stp_m365<m365/m365> (AB) ZDB-PUB-970210-31
- tgfb3 (transforming growth factor, beta 3): (process quality) SING + MO1-tgfb3 + MO2-tgfb3 ZDB-PUB-100427-5
- ugdh (UDP-glucose 6-dehydrogenase): (disrupted) ugdh<m310/m310> (AB) ZDB-PUB-970210-31; (disrupted) ugdh<m151/m151> (AB) ZDB-PUB-970210-31
- unm_tc4: (disrupted) unm_tc4<tc4/tc4> ZDB-PUB-970210-30
- unm_td207: (disrupted) unm_td207<td207/td207> ZDB-PUB-970210-30
- unm_th05d: (disrupted) unm_th05d<th05d/th05d> ZDB-PUB-970210-30
- unm_ti236: (disrupted) unm_ti236<ti236/ti236> ZDB-PUB-970210-30
- unm_tl205: (disrupted) unm_tl205<tl205/tl205> ZDB-PUB-970210-30
- unm_to119e: (disrupted) unm_to119e<to119e/to119e> ZDB-PUB-970210-30
- unm_to259b: (disrupted) unm_to259b<to259b/to259b> ZDB-PUB-970210-30
- unm_tu259: (disrupted) unm_tu259<tu259/tu259> ZDB-PUB-970210-30
- unm_tv42b: (disrupted) unm_tv42b<tv42b/tv42b> ZDB-PUB-970210-30
- unm_tx224: (disrupted) unm_tx224<tx224/tx224> ZDB-PUB-970210-30
- unm_tx239: (disrupted) unm_tx239<tx239/tx239> ZDB-PUB-970210-30
- unm_ty118a: (disrupted) unm_ty118a<ty118a/ty118a> ZDB-PUB-970210-30
- unm_ty22e: (disrupted) unm_ty22e<ty22e/ty22e> ZDB-PUB-970210-30
- yap1 (Yes1 associated transcriptional regulator): (disrupted) AB + MO2-yap1 ZDB-PUB-090429-7
- zhi: (disrupted) zhi<m315/m315> (AB) ZDB-PUB-970210-31

Further genes annotated to more specific terms (32):
- disc1 (DISC1 scaffold protein)
- furina (furin, paired basic amino acid cleaving enzyme a)
- tbx1 (T-box transcription factor 1)
- runx2b (RUNX family transcription factor 2b)
- sox32 (SRY-box transcription factor 32)
- edn1 (endothelin 1)
- foxe1 (forkhead box E1)
- loxl3b (lysyl oxidase like 3b)
- fam20b (FAM20B glycosaminoglycan xylosylkinase)
- runx3 (RUNX family transcription factor 3)
- col11a2 (collagen, type XI, alpha 2)
- prdm1a (PR domain containing 1a, with ZNF domain)
- ewsr1a (EWS RNA binding protein 1a)
- psmb1 (proteasome 20S subunit beta 1)
- gfpt1 (glutamine--fructose-6-phosphate transaminase 1)
- b4galt7 (beta-1,4-galactosyltransferase 7)
- disp1 (dispatched RND transporter family member 1)
- rnf2 (ring finger protein 2)
- lef1 (lymphoid enhancer binding factor 1)
- mbtps1 (membrane-bound transcription factor peptidase, site 1)
- pmm2 (phosphomannomutase 2)
- irx1a (iroquois homeobox 1a)
- nrarpa (NOTCH regulated ankyrin repeat protein a)
- uxs1 (UDP-glucuronate decarboxylase 1)
- wnt5b (wingless-type MMTV integration site family, member 5b)
- gdf6a (growth differentiation factor 6a)
- tmem165 (transmembrane protein 165)
- sufu (suppressor of fused homolog (Drosophila))
- plcb3 (phospholipase C, beta 3 (phosphatidylinositol-specific))
- foxd3 (forkhead box D3)
- xylt1 (xylosyltransferase I)
- gnptab (N-acetylglucosamine-1-phosphate transferase subunits alpha and beta)
